Compounds and their targets, Probes & Drugs
Organism: Homo sapiens
Each line gives the genes, then the name.

SCN9A (biochemical pActivity 7.12) -> PD190267
SCN9A (biochemical pActivity 7.12) -> PD190959
SCN9A (biochemical pActivity 7.12) -> PD191221
SCN9A (biochemical pActivity 7.12) -> PD191436
SCN9A (biochemical pActivity 7.12; cellular pActivity 7.12) -> PD189015
SCN9A (biochemical pActivity 7.12; cellular pActivity 7.12) -> PD191666
SCN9A (biochemical pActivity 7.13) -> PD190161
SCN9A (biochemical pActivity 7.13); SCN5A (biochemical pActivity 6.31; cellular pActivity 6.32) -> PD192021
SCN9A (biochemical pActivity 7.13; cellular pActivity 7.13) -> PD190466
SCN9A (biochemical pActivity 7.14) -> PD190689
SCN9A (biochemical pActivity 7.14) -> PD190818
SCN9A (biochemical pActivity 7.14) -> PD190958
SCN9A (biochemical pActivity 7.14; cellular pActivity 7.14) -> PD189023
SCN9A (biochemical pActivity 7.14; cellular pActivity 7.14) -> PD189421
SCN9A (biochemical pActivity 7.14; cellular pActivity 7.14); SCN5A (biochemical pActivity 6.49; cellular pActivity 6.6); SCN10A (biochemical pActivity 4.28) -> PD190529
SCN9A (biochemical pActivity 7.15) -> PD189419
SCN9A (biochemical pActivity 7.15) -> PD189962
SCN9A (biochemical pActivity 7.15) -> PD190198
SCN9A (biochemical pActivity 7.15) -> PD190204
SCN9A (biochemical pActivity 7.15) -> PD190956
SCN9A (biochemical pActivity 7.15) -> PD190957
SCN9A (biochemical pActivity 7.15) -> PD191086
SCN9A (biochemical pActivity 7.15) -> PD191326
SCN9A (biochemical pActivity 7.15; cellular pActivity 7.15) -> PD191667
SCN9A (biochemical pActivity 7.15; cellular pActivity 7.16) -> PD189229
SCN9A (biochemical pActivity 7.15; cellular pActivity 7.16) -> PD189278
SCN9A (biochemical pActivity 7.15; cellular pActivity 7.16) -> PD190092
SCN9A (biochemical pActivity 7.15; cellular pActivity 7.16) -> PD192073
SCN9A (biochemical pActivity 7.15; cellular pActivity 7.16) -> PD192089
SCN9A (biochemical pActivity 7.15; cellular pActivity 7.16) -> PD192174
SCN9A (biochemical pActivity 7.16) -> PD190577
SCN9A (biochemical pActivity 7.16; cellular pActivity 7.16) -> PD191962
SCN9A (biochemical pActivity 7.16; cellular pActivity 7.16); CYP2C9 (biochemical pActivity 6.29) -> PD191914
SCN9A (biochemical pActivity 7.17) -> PD190168
SCN9A (biochemical pActivity 7.17) -> PD190817
SCN9A (biochemical pActivity 7.17) -> PD190955
SCN9A (biochemical pActivity 7.17) -> PD192053
SCN9A (biochemical pActivity 7.17; cellular pActivity 7.17) -> PD190341
SCN9A (biochemical pActivity 7.17; cellular pActivity 7.17) -> PD191813
SCN9A (biochemical pActivity 7.17; cellular pActivity 7.37) -> PD191810
